Organism: Homo sapiens
Source: ChEA3 tissue library, innate immunity
Content: genes co-expressed with the factor in samples of this tissue

Co-expressed genes (300):
AC098614.1, RPL9P2, KRT18P63, COX6CP14, RP11-874G11.1, AC008850.3, SNRPEP5, IGHV3OR16-8, RP11-812E19.9, RPL7P61, RP11-815I9.5, SLC6A19, GZMH, CH17-212P11.4, CTD-2323K18.2, AK3P3, RP11-81H14.4, MARK2P9, IGHV3-71, MSX2P1, RP11-73E17.3, RP11-90O23.1, RP11-480G7.2, ATP6V0E1P3, RP1-197J16.1,
RP11-428G5.4, TRAJ4, OR2H4P, SPDYE14, TRAJ3, RP11-511B7.1, MTND4LP22, ACTRT1, AMELX, CYP4Z2P, IGHV3-57, RPL23AP92, MTND3P10, MTND1P32, OMP, RPS20P4, CD8B, RP11-111F5.6, RP5-967N21.7, MTND2P2, MTCO3P43, NF1P11, TVP23BP1, MTND2P32, ZNF534,
IGHV3-7, KRTDAP, MTND4LP14, RPL17P26, RP11-123C21.1, TRAJ33, AF186192.5, MTND4P9, RPS4XP10, AC064850.4, SFRP5, AC073410.1, ZNF730, OR1J1, NF1P6, RP11-801G16.2, AC010677.5, BMS1P21, MTND5P26, RPS7P4, SERPINA5, ERVFRD-3, TRAJ42, OR2AG2, TRAJ32,
RP11-304C12.4, PHACTR2P1, RP11-20L24.1, IL12RB2, CCDC197, HMGN1P36, IGBP1P4, MTND4P26, BTBD6P1, MROH5, RP11-101E5.7, IGHV3-64, RP11-681N23.1, RP4-566D2.1, BUB1B-PAK6, PORCN, NPM1P30, HCG4, TRAV5, IGFL3, SLC5A8, RP11-16L9.1, PSMC1P9, RP11-630I5.1, IGKV2-24,
TRGV1, CATSPER3, OR1R1, TRAJ22, CD3D, PAIP1P1, MTCO2P2, ECEL1P2, ANTXRLP1, EOMES, HMGB1P31, ST13P2, OLIG3, KLRA1P, RAB41, RP11-744K17.8, CTA-313A17.3, PRF1, FTH1P22, C1orf146, CXADRP3, Z98941.1, RP11-20I23.1, MYH8, TMEM177,
DCAF4L1, RP11-615J4.4, DDX28, ANTXRL, EIF4BP3, FGFBP2, RRH, KLRG1, LCK, BEND3, CD3G, NLE1, SNX5P1, POLDIP3, MUC17, TREML3P, SPOUT1, TAFA1, SUV39H1, YWHABP2, RP11-432B6.3, GOLGA8IP, NACA2, ZNF16, THEMIS,
HASPIN, PSTK, OR7E126P, CYCSP52, CD96, ANKRD18EP, SLBP, RP11-505K9.4, RBFA, HNRNPA1P50, GZMA, PWP2, EMID1, CTC-457E21.5, ATP5F1AP7, LAX1, GZMM, EIF2D, EXOG, ACTG1P17, RP11-708L7.7, NPM1P18, ZNF34, RPS4XP14, IL2RB,
RPS14P4, VPREB1, BTBD18, ZNF69, HMGN2P17, PSPC1P1, AF131216.1, AL355480.3, MCTS2, LGALS14, SERPINB5, TOMM20P2, TRGV2, RP11-366M4.15, SPACA3, ERVFRD-1, DIMT1, GLMN, RP11-141C7.2, GUSBP5, LSG1, DHX35, RPS4XP11, TRMT2A, RP11-400K9.1,
WDR25, CD8A, ZNF174, NPRL2, MCM2, ZFAND4, ZNF257, ICOS, HNRNPA1P42, ZSCAN25, FNTB, NUP35, CHAC2, TBCCD1, ZNF815P, WARS2, EXOSC3P1, SUMO1P3, ZNF182, NUP85, ABT1, RPL21P28, CTC-232H10.1, IQUB, POLR1H,
RP1-190J20.2, ZNF184, ZNF689, RPS24P8, POLR1B, ACD, HNRNPA1P22, ACP1, DDX56, RP11-15H20.8, ATP5MC2P3, PEX2, SLC39A5, TIMM22, C1orf87, GRPEL1, DHX40P1, NPM1P21, UTP15, STXBP4, UBIAD1, ARHGEF19, DRD2, ATPSCKMT, POLE2,
MRPL50, GRK1, RPSAP9, DTD2, INTS11, SYNE3, TPM3P6, RPS19P3, TRAV4, GPS1, TRAJ31, GFM1, RABL3, PRMT3, RP11-327P2.7, ZNF317, CCDC51, CARNS1, CTD-2062A1.2, ZP2, MCM3, DLK2, AC005154.7, TMEM256-PLSCR3, RP11-493L12.6,
TBC1D19, SLC25A1P5, TTC31, RP11-424C20.2, SLC26A3, MTCO3P11, RP11-686D22.7, CHTF18, CDH12P2, EXOSC3, UMPS, AEN, KRT18P57, HEMGN, FCRL5, TIMM23, PSMA7, CTD-2116N17.1, RPL23AP57, TXLNA, MCM7, RPS5, PUF60, PNPLA5, PHF5A

Transcription factor: ZNF565 (zinc finger protein 565)
